microRNA set: NONHSAG023916
Species: Homo sapiens
Database: miEAA, NPInter mature

microRNAs (5):
- hsa-miR-374b-3p
- hsa-miR-542-3p
- hsa-miR-155-3p
- hsa-miR-429
- hsa-miR-374a-3p
